Phenotype: biofilm formation: abnormal
Species: Candida albicans SC5314
Database: Candida Genome Database phenotype annotations
Description: The ability to form a layer on solid surfaces with or without other microorganisms.

Genes whose perturbation gives this phenotype (66):
- ADH1 (Adh1p): null, homozygous diploid, classical genetics, strain CBS562; disrupted biofilm integrity PMID:40840579
- ADH5 (Adh5p): overexpression, heterozygous diploid, classical genetics PMID:19529758
- ALG11 (alpha-1,2-mannosyltransferase): null, homozygous diploid, classical genetics, higher elastic modulus G', a measure of rheology, with lower extracellular matrix dry weight PMID:42181501
- ALS1 (adhesin factor ALS1): null, homozygous diploid, classical genetics, mutant lacks synergism with S. mutans in dual biofilm formation PMID:37374893; null, homozygous diploid, classical genetics, forms biofilm with altered detachment properties PMID:19187560
- ALS3 (adhesin ALS3): null, homozygous diploid, classical genetics, on silicone elastomer surfaces, disorganized and weakened biofilm structure PMID:16849795; null, homozygous diploid, classical genetics, Spider medium, 37 deg C for 60 h at 150-rpm agitation, mutant displays a severe defect in biofilm formation; forms a rudimentary biofilm of 20 um in depth  PMID:16839200; null, homozygous diploid, classical genetics, CDC reactor system, decreased filamentation in early biofilm formation, but wild-type at later stages of biofilm growth PMID:18683080
- AMS1 (alpha-mannosidase): null, homozygous diploid, classical genetics, forms biofilm with altered detachment properties PMID:19187560
- AQY1 (Aqy1p): null, homozygous diploid, classical genetics, forms biofilm with altered detachment properties PMID:19187560; null, homozygous diploid, classical genetics, RPMI medium 29 degrees C with rocking for 48 hr, mutants have reduced vertical orientation of hyphae, an abnormal extracellular matrix, complete pene PMID:23563485; repressible, heterozygous diploid, classical genetics, RPMI medium 29 degrees C with rocking for 48 hr, mutant has minor defects in vertical orientation of hyphae and reduced extracellular matrix, complet PMID:23563485; 1 more
- BCR1 (transcription factor BCR1): null, homozygous diploid, classical genetics, RPMI medium. Biofilm disks were incubated at 29 degrees C wi, defective in vertical orientation of hyphae, extracellular matrix production, Sypro Ruby impermeabil PMID:23563485; null, homozygous diploid, classical genetics PMID:31116789; null, homozygous diploid, classical genetics PMID:16839200; 1 more
- BRG1 (GATA-type transcription factor BRG1): null, homozygous diploid, classical genetics PMID:22265407; null, homozygous diploid, classical genetics PMID:22276126; null, homozygous diploid, classical genetics PMID:31116789
- CAALFM_C300510WA (uncharacterized protein): null, homozygous diploid, classical genetics PMID:17873081
- CAALFM_C601220CA (uncharacterized protein): null, homozygous diploid, classical genetics PMID:24917598
- CAK1 (cyclin-dependent protein kinase-activating kinase): repressible, heterozygous diploid, classical genetics PMID:27935965
- CCR4 (CCR4-NOT core exoribonuclease subunit): null, homozygous diploid, classical genetics PMID:26474309
- CHK1 (Chk1p): null, homozygous diploid, classical genetics, RPMI medium 29 degrees C with rocking for 48 hr, mutant has decreased thickness of basal poly yeast layer, a slight decrease in hypha production and  PMID:23563485; null, homozygous diploid, classical genetics, defect in farnesol-mediated inhibition of biofilm formation PMID:15302838
- CPH1 (homeodomain family transcription factor): null, homozygous diploid, classical genetics, defect in filamentous growth in biofilm, and yeast-form biofilm cells do not respond to tyrosol PMID:16980403
- CSA1 (Csa1p): repressible, homozygous diploid, classical genetics, RPMI medium 29 degrees C with rocking for 48 hr, mutant has minor defects in vertical orientation of hyphae, complete permeability to Sypro Ruby and  PMID:23563485; null, homozygous diploid, classical genetics, RPMI medium 29 degrees C with rocking for 48 hr, mutants have reduced vertical orientation of hyphae, an abnormal extracellular matrix, complete pene PMID:23563485; null, homozygous diploid, classical genetics PMID:17042757; 1 more
- CSA2 (Csa2p): repressible, heterozygous diploid, classical genetics, RPMI medium 29 degrees C with rocking for 48 hr, ecreased Sypro Ruby and human PMN penetrability, decreased resistance to fluconazole PMID:23563485; repressible, heterozygous diploid, classical genetics, RPMI medium 29 degrees C with rocking for 48 hr, mutant has minor defects in vertical orientation of hyphae, complete permeability to Sypro Ruby and  PMID:23563485; null, homozygous diploid, classical genetics, RPMI medium 29 degrees C with rocking for 48 hr, mutants have reduced vertical orientation of hyphae, an abnormal extracellular matrix, complete pene PMID:23563485
- CSH1 (Csh1p): null, homozygous diploid, classical genetics PMID:19798425; overexpression, heterozygous diploid, classical genetics PMID:19529758
- CSR1 (Csr1p): null, homozygous diploid, classical genetics, mutant biofilms produce excess beta-glucan and increased accumulation of yeast cells PMID:21890817; null, homozygous diploid, classical genetics, biofilm has glistening appearance due to increased accumulation of extracellular beta-1,3-glucan PMID:19529758
- DHH1 (DExD/H-box ATP-dependent RNA helicase): null, homozygous diploid, classical genetics, maximum cell density further removed from the basal layer of the biofilm compared to WT PMID:40096135
- EAP1 (adhesin EAP1): null, homozygous diploid, classical genetics PMID:19798425
- EFG1 (KilA-N domain-containing central transcriptional regulator EFG1): null, homozygous diploid, classical genetics PMID:31116789; null, homozygous diploid, classical genetics, defect in filamentous growth in biofilm, and yeast-form biofilm cells do not respond to tyrosol PMID:16980403
- FAA4 (long-chain fatty acid-CoA ligase): null, homozygous diploid, classical genetics PMID:28942495
- GAL10 (bifunctional UDP-glucose 4-epimerase/aldose 1-epimerase): null, homozygous diploid, classical genetics, forms biofilm almost entirely composed of filamentous cells PMID:17178245
- GAL102 (Gal102p): null, homozygous diploid, classical genetics PMID:22114559
- GCA1 (Gca1p): overexpression, heterozygous diploid, classical genetics PMID:19529758
- GCA2 (Gca2p): overexpression, heterozygous diploid, classical genetics PMID:19529758
- HOS2 (histone deacetylase): null, homozygous diploid, classical genetics PMID:24917598
- HSP21 (Hsp21p): null, homozygous diploid, classical genetics, forms biofilm with altered detachment properties PMID:19187560
- HSP90 (Hsp90 family chaperone): repressible, heterozygous diploid, classical genetics, abnormal biofilm in vitro, decreased thickness of the bottom yeast layer, biofilms formed upon Hsp90 PMID:21931556
- HWP1 (adhesin factor HWP1): null, homozygous diploid, classical genetics, Spider medium, 37 deg C for 60 h at 150-rpm agitation, mutant has a partial biofilm defect as determined by biofilm biomass PMID:16839200; null, homozygous diploid, classical genetics, mutant lacks synergism with S. mutans in dual biofilm formation PMID:37374893
- IFD6 (Ifd6p): overexpression, heterozygous diploid, classical genetics PMID:19529758
- KRE5 (Kre5p): null, homozygous diploid, classical genetics, higher elastic modulus G', a measure of rheology, with lower extracellular matrix dry weight PMID:42181501
- MDS3 (Mds3p): null, homozygous diploid, classical genetics, 60 h at 37 deg C in Spider medium or 60 h at 37 deg C in SD , blocked at an early step of biofilm formation before the production of hyphae; mutants form a thin 1 PMID:16087754
- MKC1 (mitogen-activated serine/threonine-protein kinase): null, homozygous diploid, classical genetics, forms biofilm with altered detachment properties PMID:19187560; null, homozygous diploid, competitive growth, on polystyrene PMID:15800048
- NDU1: null, homozygous diploid, classical genetics PMID:33720927
- NRG1 (Nrg1p): overexpression, unknown ploidy, classical genetics, only yeast and pseudohyphal cells were found attached to the substrate, no hyphae present PMID:20709787
- NUP85 (Nup85p): null, homozygous diploid, classical genetics, 60 h at 37 deg C in Spider medium or 60 h at 37 deg C in SD , mutants form a 30-μm biofilm that includes yeast cells, pseudohyphae, and some rare hyphae PMID:16087754
- PBR1 (Pbr1p): null, homozygous diploid, classical genetics PMID:19798425
- PEP12 (SNAP receptor): null, homozygous diploid, classical genetics, mutant forms reduced and fragmented biofilms PMID:20023068
- PES1 (mRNA-binding ribosome synthesis protein): overexpression, heterozygous diploid, classical genetics, increased dispersal of yeast-form cells from the biofilm PMID:20360962
- PGA10 (Pga10p): repressible, heterozygous diploid, classical genetics, RPMI medium 29 degrees C with rocking for 48 hr, mutants have reduced vertical orientation of hyphae, an abnormal extracellular matrix, complete pene PMID:23563485; null, homozygous diploid, classical genetics PMID:19798425; null, homozygous diploid, classical genetics PMID:17042757; 2 more
- PGA13 (Pga13p): null, homozygous diploid, classical genetics, forms biofilm with altered detachment properties PMID:19187560
- PGA7 (Pga7p): null, homozygous diploid, classical genetics, RPMI medium 29 degrees C with rocking for 48 hr, mutants have reduced vertical orientation of hyphae, an abnormal extracellular matrix, complete pene PMID:23563485; repressible, heterozygous diploid, classical genetics, RPMI medium 29 degrees C with rocking for 48 hr, decreased Sypro Ruby and human PMN penetrability, decreased resistance to fluconazole PMID:23563485
- PMR1 (Ca(2+)/Mn(2+)-transporting P-type ATPase): null, homozygous diploid, classical genetics, higher elastic modulus G', a measure of rheology, with lower extracellular matrix dry weight PMID:42181501
- PSA2 (Psa2p): null, homozygous diploid, classical genetics, forms biofilm with altered detachment properties PMID:19187560
- QDR1 (multidrug transporter): null, homozygous diploid, classical genetics, altered biofilm architecture and thickness PMID:24621232
- QDR2 (Qdr2p): null, homozygous diploid, classical genetics, altered biofilm architecture and thickness PMID:24621232
- QDR3 (Qdr3p): null, homozygous diploid, classical genetics, altered biofilm architecture and thickness PMID:24621232
- RBT5 (Rbt5p): repressible, heterozygous diploid, classical genetics, PMI medium 29 degrees C with rocking for 48 hr, decreased Sypro Ruby and human PMN penetrability, decreased resistance to fluconazole PMID:23563485; null, homozygous diploid, classical genetics, RPMI medium 29 degrees C with rocking for 48 hr, mutant has decreased thickness of basal poly yeast layer, a slight decrease in hypha production and  PMID:23563485; null, homozygous diploid, classical genetics PMID:17042757
- SET3 (histone-binding protein): null, homozygous diploid, classical genetics PMID:24917598
- SMI1 (Smi1p): null, homozygous diploid, classical genetics, biofilm cell wall architecture abnormal PMID:21666076
- SNF5 (Snf5p): null, homozygous diploid, classical genetics, deletion mutant has a severe biofilm defect in vitro; sparse adherent cells and reduced biomass PMID:22359502
- SNT1 (Snt1p): null, homozygous diploid, classical genetics PMID:24917598
- STE2 (alpha-factor pheromone receptor): null, homozygous diploid, classical genetics, deletion of IC1 or IC3 loop or tail has null phenotype with respect to biofilm formation PMID:19170873
- SUN41 (putative glucosidase): null, homozygous diploid, classical genetics PMID:17873081
- SUR7 (Sur7p): null, homozygous diploid, classical genetics, sparse biofilm architecture observed by scanning electron microscopy PMID:20433738
- SUV3 (ATP-dependent RNA helicase): null, homozygous diploid, classical genetics, 60 h at 37 deg C in Spider medium or 60 h at 37 deg C in SD , blocked at an early step of biofilm formation before the production of hyphae; mutants form a thin 1 PMID:16087754
- TEC1 (transcription factor TEC1): null, homozygous diploid, classical genetics PMID:16839200; null, homozygous diploid, classical genetics, white cells in the presence of alpha pheromone, decreased thickness in the absence of minority opaque cell and decreased enhancement of white cell b PMID:20454615
- TLO1 (Tlo1p): overexpression, homozygous diploid, classical genetics, expression fails to restore wild-type biofilm formation to the tlo null mutant PMID:38048294
- TLO11 (Tlo11p): overexpression, homozygous diploid, classical genetics, expression fails to restore wild-type biofilm formation to the tlo null mutant PMID:38048294
- UME6 (Zn(II)2Cys6 transcription factor UME6): null, homozygous diploid, classical genetics PMID:31116789; overexpression, heterozygous diploid, classical genetics, biofilm is more filamentous than normal and releases fewer yeast-form cells PMID:20360962
- VPS1 (dynamin-like GTPase): repressible, heterozygous diploid, classical genetics PMID:18296085
- VPS4 (AAA family ATPase): null, homozygous diploid, classical genetics, denser biofilm with increased resistance to capsofungin PMID:19819358
- WH11 (Wh11p): null, homozygous diploid, classical genetics, RPMI medium 29 degrees C with rocking for 48 hr, mutants have increased permeability to Sybro Ruby and PMN infiltration and decreased resistance to f PMID:23563485; repressible, heterozygous diploid, classical genetics, RPMI medium 29 degrees C with rocking for 48 hr, decreased Sypro Ruby and human PMN penetrability, decreased resistance to fluconazole PMID:23563485
- YWP1 (Ywp1p): null, homozygous diploid, classical genetics, on polystyrene, increased biofilm thickness PMID:15870471; null, homozygous diploid, classical genetics, forms biofilm with altered detachment properties PMID:19187560
